Organism: Homo sapiens
Source: Enrichr library Rare Diseases AutoRIF ARCHS4 Predictions
Set type: genes associated with a disease
Resource: https://amp.pharm.mssm.edu/geneshot/

Genes (200):
ABTB1, ACSL1, ADA2, ADAM8, ADCY7, ADGRE2, ADGRE5, AKNA, ALOX5, AOAH, AP5B1, APBB1IP, APOBR, AQP9, ARAP1, ARHGAP25, ARHGAP27, ARHGAP30, ARHGAP4, ARHGAP45, ARHGAP9, ARHGEF1, ARRB2, BCL3, C5AR1,
CASP4, CCDC88B, CCR1, CD37, CD4, CD48, CD53, CDC42SE1, CFP, CHST15, CLEC4E, CORO1A, CSF2RB, CSK, CTSS, CYBA, CYTH1, CYTH4, DENND1C, DOCK2, DOCK8, DOK3, DPEP2, EFHD2, EHBP1L1,
EHD1, ELF4, EVI2B, FERMT3, FGD3, FGR, FMNL1, FPR1, FPR2, FYB1, GBP2, GMIP, GNAI2, GPSM3, GRK2, HCK, HCLS1, HLA-A, HLA-B, HLA-C, HLA-E, ICAM3, IKZF1, IL10RA, IL16,
IL17RA, IL4R, IL6R, IRF1, IRF5, IRF9, ITGAX, JAK3, JAML, KLF13, LAPTM5, LCP1, LCP2, LGALS9, LILRA1, LILRA6, LILRB1, LILRB2, LILRB3, LITAF, LRRC25, LSP1, LYN, MAN2B1, MGAT1,
MOB3A, MPEG1, MX2, MYO1F, MYO1G, MYO9B, NADK, NBEAL2, NCF1, NCF1B, NCF1C, NCF2, NCF4, NCKAP1L, NFAM1, NFKB2, NINJ1, NLRC5, NOD2, NPL, OGFR, OSCAR, P2RY13, PARP10, PARVG,
PIK3AP1, PIK3CD, PIK3R5, PILRA, PLCB2, PLEKHO1, PLEKHO2, PPM1M, PPP1R18, PRKCD, PSD4, PSTPIP1, PTAFR, PTK2B, PTPN6, PTPRC, RAC2, RASAL3, RASSF5, RELB, RELT, RHOG, RIN3, RIPOR2, RNF149,
RNF19B, RPS6KA1, RUNX3, SASH3, SBNO2, SECTM1, SELPLG, SH3BP1, SHKBP1, SIGLEC9, SIPA1, SIRPB1, SLC15A3, SLC43A2, SMAP2, SPI1, STAT6, STK40, STX11, STXBP2, SUN2, TAGAP, TAP1, TBXAS1, TCIRG1,
TEP1, TFEB, TGFB1, THEMIS2, TLR1, TLR2, TLR4, TLR8, TNFAIP2, TNFRSF14, TNFRSF1B, TNIP1, TRAF1, TRIM22, TRIM25, TYK2, TYMP, UNC93B1, VASP, VAV1, VNN2, VSIR, WAS, WIPF1, ZDHHC18

Set: Agammaglobulinemia X-linked type 2
